Organism: Xenopus tropicalis
Source: Alliance of Genome Resources disease annotations
Evidence codes: IEA electronic annotation

Associated genes (13):
- frk (fyn related Src family tyrosine kinase): implicated via orthology, IEA based on src-2 (Cel)
- src (SRC proto-oncogene, non-receptor tyrosine kinase): implicated via orthology, IEA based on src-1 (Cel), src-2 (Cel)
- hck (HCK proto-oncogene, Src family tyrosine kinase): implicated via orthology, IEA based on src-1 (Cel)
- sf3b2 (splicing factor 3b subunit 2): implicated via orthology, IEA based on SF3B2 (Hsa)
- blk (BLK proto-oncogene, Src family tyrosine kinase): implicated via orthology, IEA based on src-1 (Cel)
- lck (LCK proto-oncogene, Src family tyrosine kinase): implicated via orthology, IEA based on src-1 (Cel)
- lyn (LYN proto-oncogene, Src family tyrosine kinase): implicated via orthology, IEA based on src-1 (Cel)
- LOC101733045 (tyrosine-protein kinase SRK2-like): implicated via orthology, IEA based on src-2 (Cel)
- zic3 (Zic family member 3): implicated via orthology, IEA based on Zic3 (Mmu)
- foxi3 (forkhead box I3, gene 1): implicated via orthology, IEA based on Foxi3 (Mmu)
- yes1 (YES proto-oncogene 1, Src family tyrosine kinase): implicated via orthology, IEA based on src-1 (Cel), src-2 (Cel)
- fgr (FGR proto-oncogene, Src family tyrosine kinase): implicated via orthology, IEA based on src-1 (Cel), src-2 (Cel)
- fyn (FYN proto-oncogene, Src family tyrosine kinase): implicated via orthology, IEA based on src-1 (Cel), src-2 (Cel)

Disease: Goldenhar syndrome
A syndrome that is characterized by incomplete development of the ear, nose, soft palate, lip, and mandible. It is associated with anomalous development of the first branchial arch and second branchial arch.
Identifier: DOID:2907
Synonyms: CFM1; Craniofacial Microsomia; craniofacial microsomia 1; craniofacial microsomias; Facioauriculovertebral Dysplasia; facioauriculovertebral dysplasias
Parent terms: is a syndrome; is a Mandibulofacial Dysostosis
